Set: Apoptotic factor-mediated response
Species: Homo sapiens
Database: Harmonizome dataset Reactome Pathways 2014
Link: http://www.reactome.org/PathwayBrowser/#/R-HSA-111471
Set type: pathway

Genes (7):
APAF1, CASP3, CASP7, CASP9, CYCS, DIABLO, XIAP
